Relations of Homo sapiens NET1 in curated interaction databases, through Pathway Commons

NET1 interacts with ABCD3 (BioGRID) [PMID 32203420]; APBA1 (BioGRID) [PMID 33961781]; APP (BioGRID) [PMID 21832049]; BMI1 (IntAct) [PMID 34316702]; CALM1 (BioGRID) [PMID 33961781]; CALM2 (BioGRID) [PMID 33961781]; CALM3 (BioGRID) [PMID 33961781]; DCAF7 (IntAct/BioGRID) [PMID 27173435]; DLG1 (IntAct/BioGRID) [PMID 17938206, 19586902, 24550280, 29144123, 30126976, 32203420]; DLG3 (IntAct) [PMID 29144123, 30126976]; DLG4 (IntAct) [PMID 29144123, 30126976]; ELAVL1 (BioGRID) [PMID 19322201]; ESR1 (IntAct/BioGRID) [PMID 31527615]; HEATR1 (IntAct/BioGRID) [PMID 32203420]; HNRNPCL2 (BioGRID) [PMID 33961781]; IL4R (IntAct/BioGRID) [PMID 28514442, 33961781]; KPNB1 (BioGRID) [PMID 35271311]; LBR (BioGRID) [PMID 32203420]; MAGI1 (IntAct/BioGRID/HPRD) [PMID 11350080, 19586902, 28514442, 29144123, 30126976, 32203420]; MAGI3 (IntAct/BioGRID) [PMID 32203420]; MYL6B (BioGRID) [PMID 32203420]; NCAPH2 (BioGRID) [PMID 33961781]; NCK2 (IntAct/BioGRID) [PMID 32296183]; NTAQ1 (IntAct/BioGRID) [PMID 28514442, 33961781]; PRKAB2 (IntAct/BioGRID) [PMID 20562859].
NET1 interacts with RACGAP1 (IntAct/BioGRID) [PMID 32203420]; RBFOX2 (BioGRID) [PMID 32203420]; RHOA (BioGRID) [PMID 9535835, 32203420]; RPS27A (BioGRID) [PMID 32203420]; SAT1 (HPRD) [PMID 16169070]; SCRIB (IntAct) [PMID 24550280, 29144123, 30126976]; SNX27 (BioGRID) [PMID 34315543]; TAF1 (BioGRID) [PMID 31753913]; TNIP2 (BioGRID) [PMID 27609421]; USP11 (IntAct/BioGRID) [PMID 19615732]; WDR83 (IntAct/BioGRID) [PMID 26186194, 28514442, 33961781]; YWHAG (IntAct/BioGRID) [PMID 36931259]; YWHAH (IntAct/BioGRID) [PMID 36931259].